alpha-ketoglutarate transport
Caenorhabditis elegans, Gene Ontology annotations

The directed movement of alpha-ketoglutarate into, out of or within a cell, or between cells, by means of some agent such as a transporter or pore.

Identifier: GO:0015742
Synonyms: 2-oxoglutarate transport
Parent terms: is a dicarboxylic acid transport
Aspect: biological process
Evidence codes: IEA electronic annotation

Genes annotated directly (1):
- misc-1 (Mitochondrial 2-oxoglutarate/malate carrier protein): involved in, IEA
